Gene list: synostosis
Species: Mus musculus (genes given as human orthologs)
Database: Harmonizome dataset MPO Gene-Phenotype Associations
Description: A dysostosis that results_in abnormal fusing of adjacent bones. (Human Disease Ontology, DOID_11971)
Link: http://www.informatics.jax.org/searches/Phat.cgi?id=MP:0000566
Set type: phenotype
Association: gene-phenotype associations from phenotyping studies of knockout mice
Measurement: association by various assays depending on phenotype

Genes (9):
CYP51A1, FGF9, FGFR2, FGFR3, GLI3, IRF6, LMX1A, MDGA2, SMOC1
